Organism: Homo sapiens
Source: miEAA, miRWalk GO mature

microRNAs (12):
hsa-miR-30c-5p, hsa-miR-155-5p, hsa-miR-32-5p, hsa-miR-320a-3p, hsa-miR-17-5p, hsa-miR-19b-3p, hsa-let-7e-5p, hsa-miR-1296-5p, hsa-miR-20a-5p, hsa-miR-196a-5p, hsa-miR-503-5p, hsa-miR-130a-3p

microRNA set: GO0004185 serine type carboxypeptidase activity
